Organism: Homo sapiens
Source: MSigDB 2026.2.Hs, Human Phenotype Ontology

Members (17):
AMOTL1, PMP22, DDX6, PHOX2A, SH3TC2, SIN3A, KCTD1, GMPPA, WSB2, LOXL1, TUBA1A, TMEM67, TUBB2B, KIF21A, TUBB3, COL25A1, AAAS

Gene list: HP_ANISOCORIA
Anisocoria. Anisocoria, or unequal pupil size, may represent a benign physiologic variant or a manifestation of disease. [https://orcid.org/0000-0002-0736-9199]
Exact source: HP:0009916
